oxidoreductase activity, acting on paired donors, with incorporation or reduction of molecular oxygen, reduced flavin or flavoprotein as one donor, and incorporation of one atom of oxygen
Bos taurus, Gene Ontology annotations

Catalysis of an oxidation-reduction (redox) reaction in which hydrogen or electrons are transferred from reduced flavin or flavoprotein and one other donor, and one atom of oxygen is incorporated into one donor.

Identifier: GO:0016712
Parent terms: is a monooxygenase activity; is a oxidoreductase activity, acting on paired donors, with incorporation or reduction of molecular oxygen
Child terms with annotated genes: heme oxygenase (decyclizing) activity (2); squalene monooxygenase activity (1); steroid 17-alpha-monooxygenase activity (5); steroid 21-monooxygenase activity (2); cholesterol 7-alpha-monooxygenase activity (1); sterol 12-alpha-hydroxylase activity (1); sterol 14-demethylase activity (1); cholesterol 24-hydroxylase activity (1); 24S-hydroxycholesterol 7-alpha-hydroxylase activity (1); 25-hydroxycholesterol 7-alpha-hydroxylase activity (1); arachidonate omega-hydroxylase activity (1); aromatase activity (1); estrogen 16-alpha-hydroxylase activity (3); estrogen 2-hydroxylase activity (3); fatty acid omega-hydroxylase activity (4); fatty acid omega-1 hydroxylase activity (4)
Aspect: molecular function
Evidence codes: IBA biological aspect of ancestor; IEA electronic annotation; ISS sequence or structural similarity

Genes annotated directly (2):
- CYP1B1 (cytochrome P450 family 1 subfamily B member 1): enables, IBA; IEA
- CYP2E1 (cytochrome P450 family 2 subfamily E member 1): enables, IEA; ISS; IBA

Genes annotated directly: enables, IEA (19):
CYP19A1, CYP17A1, CYP2S1, CYP26B1, LOC511936, COQ6, LOC530929, P22779, A0A3Q1LKR1, CYP2D43, CYP2C85, CYP2C90, CYP2A13, CYP4A22, CYP3A24, CYP4A11, CYP4A59, CYP3A28, CYP3A76

Genes annotated directly: enables, IEA; IBA (12):
CYP1A1, CYP1A2, CYP2B39, CYP2B6, CYP2C282, CYP2C87, CYP2C88, CYP2D6, CYP2J30, CYP2U1, E1B8U6, LOC521656

Genes annotated directly: enables, IBA (4):
CYP2C23, CYP2C281, CYP2F1, CYP2W1

Further genes annotated to more specific terms (14):
CYP8B1, HMOX1, CYP51A1, G3X6I9, CYP46A1, CYP4V2, SQLE, CYP7B1, CYP21A2, CYP4B1, HMOX2, LOC132342070, CYP39A1, CYP7A1
